Organism: Drosophila melanogaster
Source: Alliance of Genome Resources disease annotations
Evidence codes: IEA electronic annotation

Associated genes (10):
- AlaRS (Alanyl-tRNA synthetase): implicated via orthology, IEA based on ALA1 (Sce)
- Capr (Caprin): implicated via orthology, IEA based on CAPRIN1 (Hsa)
- cac (cacophony): implicated via orthology, IEA based on Cacna1a (Mmu)
- AlaRS-m (Alanyl-tRNA synthetase, mitochondrial): implicated via orthology, IEA based on ALA1 (Sce)
- L2HGDH (L-2-hydroxyglutarate dehydrogenase): implicated via orthology, IEA based on L2HGDH (Hsa)
- PolG1 (DNA polymerase gamma subunit 1): implicated via orthology, IEA based on POLG (Hsa)
- Vps13 (Vacuolar protein sorting 13): implicated via orthology, IEA based on VPS13 (Sce)
- CG11593 (uncharacterized protein): implicated via orthology, IEA based on ATCAY (Hsa)
- Msp300 (Muscle-specific protein 300 kDa): implicated via orthology, IEA based on SYNE1 (Hsa)
- sws (swiss cheese): implicated, CEA (sws<1>) PMID:25033069

Further genes annotated to more specific terms (111):
Afg3l2, Aptx, Asator, Atg5, Atg6, Atg7, ATP8A, Atx-1, Atx2, Atxn7, Axs, b6, beta-Spec, betaTub56D, betaTub60D, betaTub85D, betaTub97EF, Brf, Ca-alpha1T, Ca-beta, CAH16, CAH5, CAH6, CAH7, CAH8,
CAH9, Camta, CG10026, CG3107, CG3662, CG41099, CG4975, CG7394, CG7741, CG8728, Coa7, cocoon, Coq8, Dab, Eaat1, eEF2, Elo68alpha, Elo68beta, fh, fuss, Gdap2, Gfat1, Gfat2, Girdin, gkt,
Gnf1, Gug, HDAC4, Hsc70-4, inaC, Ir25a, Ir8a, Itpr, kug, LpR1, LpR2, lt, LysRS, mei-41, mre11, mst, mt:ATPase6, mt:ND1, mtDNA-helicase, Nep1, Nep2, Nep4, Nop56, p53, PCNA,
PCNA2, Pkc53E, Pld3, ple, PNKP, PNPase, Polr3B, Prx3, pum, Rab3, rempA, Rubicon, Setx, Shal, Shaw, Sil1, snz, STUB1, Syt14, Tbp, TBPH, tefu, Tg, THG, Top1,
tws, Uba5, Ufm1, Vmat, Vps11, Vps13D, Wdr81, Wwox, XRCC1, yata, zfh2

Disease: cerebellar ataxia
A hereditary ataxia that is characterized by ataxia originating in the cerebellum.
Identifier: DOID:0050753
Synonyms: adiadochokinesis; cerebellar ataxias; Cerebellar Dysmetria; Cerebellar Hemiataxia; Cerebellar Incoordination; Cerebellar Incoordinations
Parent terms: is a hereditary ataxia; is a Spinocerebellar Ataxias
Child terms with annotated genes: autosomal recessive cerebellar ataxia (61); episodic ataxia type 5 (1); episodic ataxia type 6 (1); hypomyelinating leukodystrophy 8 (1); ITM2B-related cerebral amyloid angiopathy 2 (1); cerebellar ataxia, neuropathy, and vestibular areflexia syndrome (1); mitochondrial myopathy and ataxia (1); cerebellofaciodental syndrome (1); 3-methylglutaconic aciduria type 5 (1); short-rib thoracic dysplasia 9 with or without polydactyly (1); familial hemiplegic migraine 1 (1); Gillespie syndrome (1); Gordon Holmes syndrome (1); autosomal dominant cerebellar ataxia (47)
